Organism: Rattus norvegicus
Source: Reactome, Enrichment Map gene sets
Note: members projected from human orthologs

Genes (84):
Mrps16, Mrps9, Mrpl24, Mrpl13, Mrpl32, Mrpl22, Mrpl27, Mrpl33, Mrpl50, Mrpl1, Chchd1, Mrpl16, Oxa1l, Eral1, Mrpl41, Mrpl43, Mrpl21, Mrps23, Mrps22, Mrpl38, Mrps14, Mrpl9, Mrps34, Mrpl49, Mrpl11,
Mrps30, Mrpl57, Mrpl34, Gfm1, Mrpl23, Mrps28, Gadd45gip1, Mrpl46, Mrps18a, Mrps2, Ptcd3, Mrpl2, Mrpl44, Mrps21, Mrpl18, Mrps35, Mrpl40, Mrps11, Mrpl37, Mrps24, Mrps33, Mrpl58, Mrpl42, Mrps12, Mrpl35,
AC132020.1, Mrpl47, Mrpl12, Mrps10, Mrpl10, Kgd4, Dap3, Mrpl55, Mrps25, Mrpl19, Mrps31, Mrpl36, Mrpl48, Mrps6, Mrpl28, Mrpl45, Mrpl14, Mrps18b, Mrpl54, Mrps18c, Mrpl20, Mrpl3, Mrpl39, Mrpl30, Mrps15,
Mrps7, Mrpl51, Mrps27, Mrpl17, Mrpl15, Mrps17, Mrps26, Mrpl4, Mrps5

Pathway: Mitochondrial translation elongation
Identifier: R-RNO-5389840.1
